GO term: dopamine beta-monooxygenase activity
Species: Homo sapiens
Database: Gene Ontology annotations
Description: Catalysis of the reaction: L-ascorbate + dopamine + O2 = (R)-noradrenaline + dehydroascorbate + H2O.
Identifier: GO:0004500
Synonyms: dopamine b-hydroxylase activity
Parent terms: is a oxidoreductase activity, acting on paired donors, with incorporation or reduction of molecular oxygen, reduced ascorbate as one donor, and incorporation of one atom of oxygen
Aspect: molecular function
Evidence codes: EXP inferred from experiment; IBA biological aspect of ancestor; IDA direct assay; IEA electronic annotation

Genes annotated directly (3):
- DBH (dopamine beta-hydroxylase): enables, IDA PMID:3443096; IDA PMID:7961964; EXP PMID:8546710; IEA; 1 more
- MOXD1 (monooxygenase DBH like 1): enables, IEA
- MOXD2P (monooxygenase DBH like 2, pseudogene): enables, IEA
